putrescine biosynthetic process
Rattus norvegicus, Gene Ontology annotations

The chemical reactions and pathways resulting in the formation of putrescine, 1,4-diaminobutane; putrescine can be synthesized from arginine or ornithine and is the metabolic precursor of spermidine and spermine.

Identifier: GO:0009446
Synonyms: putrescine anabolism; putrescine biosynthesis; putrescine formation; putrescine synthesis
Parent terms: is a polyamine biosynthetic process; is a putrescine metabolic process
Aspect: biological process
Evidence codes: IBA biological aspect of ancestor; IDA direct assay; IEA electronic annotation; ISO sequence orthology; ISS sequence or structural similarity

Genes annotated directly (5):
- Odc1 (ornithine decarboxylase 1): involved in, IDA PMID:10430362; IDA PMID:1415709; ISS; IBA; 2 more
- Azin1 (antizyme inhibitor 1): involved in, IBA
- Paox (polyamine oxidase): involved in, IEA; ISO
- Ldc1 (leucine decarboxylase 1): involved in, IBA
- Azin2 (antizyme inhibitor 2): involved in, IBA
